Organism: Drosophila melanogaster
Source: FlyBase gene groups

Members (1):
- PIG-K (Phosphatidylinositol glycan anchor biosynthesis class K)

Gene group: Gpi-anchor transamidases (C13P)
Identifier: FBgg0001410
Parent terms: subgroup of Nitrogenous group transferases (TFTN); subgroup of Cysteine peptidases (CPEPT)
